GO term: 1-phosphatidylinositol-5-kinase activity
Species: Xenopus tropicalis
Database: Gene Ontology annotations
Description: Catalysis of the reaction: a 1-phosphatidyl-1D-myo-inositol + ATP = a 1-phosphatidyl-1D-myo-inositol 5-phosphate + ADP + H+.
Identifier: GO:0052810
Synonyms: 1-phosphatidylinositol 5-kinase activity
Parent terms: is a phosphatidylinositol kinase activity
Aspect: molecular function
Evidence codes: IEA electronic annotation

Genes annotated directly (1):
- pikfyve (phosphoinositide kinase, FYVE finger containing): enables, IEA
